Organism: Mus musculus
Source: MSigDB 2026.2.Mm, Mammalian Phenotype Ontology

Members (6):
Cdkn1b, Cyp11b1, Cdkn2c, Drd2, Prl, Cacnb4

Gene list: MP_PITUITARY_GLAND_HYPERPLASIA
increase in the number of normal cells in normal arrangement in the pituitary gland, typically resulting in increased size
Exact source: MP:0000635
